Organism: Homo sapiens
Source: Harmonizome dataset Allen Brain Atlas Prenatal Human Brain Tissue Gene Expression Profiles
Set type: tissue
Association: gene-tissue associations by differential expression of gene across tissues
Measurement: gene expression by microarray

High expression (1347):
IRF2BPL, SLC25A2, PMS2P5, KIF21B, PPM1L, SPART-AS1, SLC25A28, KALRN, PRR14L, RIMS4, RAMP2-AS1, RUFY4, DNHD1, KRTAP3-1, DGKI, TNFAIP2, JAK2, ZC3H12B, MARCHF4, TSPAN16, HERC3, SEBOX, ANO3, HCFC1, AMZ1,
OR10Q1, PLXND1, THRA, SPATA9, ZNF436, TMEM198B, STC1, RNF187, WDR87, CNRIP1, MAPK8, CXCR5, DUSP13B, MATN1-AS1, TDO2, SH2D4A, CADM3, CXCL1, MST1, DYNLRB1, MET, TRIM23, ZNF133, GNAQ, BHLHE40,
LOC100133315, BACE1, CYP11B2, DHX33, KLHL33, KCNB2, TSC1, FUT5, MYH8, SLC25A19, KLHL40, FCHO2, PIK3R1, KRTAP2-1, DKFZP434F142, DENND1A, OR8D2, CPNE6, OR4D5, FBXW10B, TRIM46, AQP7P1, TAF1L, ZC3H14, TUB,
MGRN1, C3orf80, ERVMER34-1, POM121L8P, RXFP1, SPOUT1, SLC26A6, EFNB3, SARDH, ZNF324, NEIL1, DPYD, TIMM29, DOC2A, SIGLEC17P, DUSP23, GPRIN1, LINC00052, PRDM10, RPRD1B, PELO, ZNF540, ULK3, MPP4, EPOR,
NPM2, DEPP1, BCL2L1, ARF3, YPEL3, SGSM3, NR2C2, TCEAL1, CATSPER4, ST6GAL2, C19orf25, VPS37B, LDB1, LRRC8C, JAKMIP1, SLCO1B7, MIR137HG, ZNF706, GRM5, WBP11, MYRIP, DPY19L2P4, TGM1, MST1P2, TRAK1,
IRGM, VEGFD, C2CD4D, PAPOLG, RASL11B, POLR3GL, OR52B6, MXD1, CAND2, TLR2, DCAF8L1, FOXR2, ZBED5, EFCAB6, KRT14, LOC100130507, TMCO6, ZBED10P, CDK15, LRRN3, INSR, OR51D1, OBSCN-AS1, PRECSIT, ZNF616,
XKR4, BTBD6, MMP10, CSNK1A1P1, CFHR4, GAPT, DBIL5P, GOLGA2P7, GTPBP3, PGAM5, ARL10, RNASE9, LOC613038, FGFBP2, SPTBN1, RAET1E, FAM193A, MSGN1, CYP2J2, GPR139, NUP50, KIRREL1, ZBTB38, VSIG8, ZNF318,
ARMH3, PSD3, ZC3H18, APRG1, CABLES1, ZNF641, GMIP, TIGD6, AQP9, CALML5, SERBP1, LINC01140, GNMT, RUNX1-IT1, KAZN, ZNF317, TDRD10, LOC100289026, ZC3H6, EZHIP, TNFAIP3, HSDL1, EPHX4, HECW1, PNMA8B,
IGFBP5, MYO15B, KIR3DL1, PARP2, FAM225A, ZNF425, MICAL2, KIAA0825, ZFP82, ZNF71, TIGD1, TSPOAP1, ASB13, LRRTM4, SNORC, CELF5, TRIT1, SHOC2, KRTAP3-3, SNX9, GPR82, NLRP3, LOC283788, GRIN1, FAM90A1,
GRID2, LBX2, ANGPTL5, ZNF586, TMED8, TMEM150C, NKX2-1, PDCD11, KIAA1217, ADGRB3, PLA2G2E, PKP1, ACTL10, NOL12, NAF1, WNT9B, VWA5B2, CDH10, CLNK, P2RX7, ARMC5, ANKRD30BL, CDH13, IFNL1, ETV2,
DCAF12L1, PDE2A, PCDHGB6, CARD18, RGL1, CGB5, FAM110B, PHF21A, ERC2-IT1, ZNF174, XXYLT1, ZNF335, MYH10, KCNJ14, KLF16, HP1BP3, SOX15, CLIP1, CACNG5, PABPC1, PIK3C2G, MMAA, SNCB, CYP4F12, DCN,
POTEJ, GRIN2B, TMCC3, DANCR, STAT2, MRPS35, VN1R10P, MYCN, PSPN, STK4, HOXC11, TEPSIN, OR8J3, RFPL1S, SH3GLB2, SLCO3A1, SESN2, BIVM, BATF3, BRINP3, CPLX3, DCD, PFN3, LMF1, ZNF311,
DHH, PIERCE2, MRTO4, CRACD, SPRY3, MRPS6, OTUD4, MRPL49, BRAF, SLC35D4, ALOX12B, CAMK2B, PRKAR2A, EPC1, INTS10, AHDC1, PPM1M, RNF19B, SFTPD, RNU12-2P, LYRM7, RASGRF2, BAIAP2, PCYOX1L, CABIN1,
RABEP2, FLACC1, GLIS3-AS1, IGFBP3, LRRTM2, ILF3-DT, LINC00442, RXFP3, COX7B2, TMEM214, MBOAT7, CTU1, PARVB, RHPN2P1, TRAM2-AS1, SERINC5, METTL24, CEACAM7, POTEE, AGXT, CLDN14, ASTL, PRINS, TRIM64EP, NEURL1B,
LDAH, ECE1, TMEM198, PRKCE, RPL37A, LARS1, EIPR1, GAS6, PCDH1, FOXRED2, FLJ23867, SNX22, RFPL4A, GPR137, SRRM3, EXOC3L4, CSPG4P2Y, SRGAP2C, LRCH2, COG1, MATN4, CHRNB1, SIMC1, KCNK4, TRIO,
CHRM1, NCAM1-AS1, LOC100130700, ZBTB3, PLSCR3, STARD13, ADGRE3, PHF2, SNAPC4, SEC31A, ATXN7L2, PCDHAC2, OR6X1, LOC284600, GPR52, NCOR1P1, DRC4, R3HDM1, ZNF697, LINC00304, TBC1D30, SGK1, ADAMTSL3, YPEL1, VLDLR-AS1,
GRIA1, PLXNA1, PSMD2, LOC399900, FAM241A, C9, RAB11FIP5, AKAP4, PCDHGC3, ZC3HAV1L, ACTN2, RPS21, LOC644422, TAFA2, GJD3, OR1N1, TGIF2LY, HUS1B, NAGLU, CFAP46, VN1R5, PNPLA8, TMEM61, TRPC7, KCNMB4,
RUVBL1, LINC00921, RAP2A, USP2, SOCS3, ZNRF4, ZNF211, DUSP2, PYY, SNX32, OR51B5, MTMR7, SLC35E4, HAP1, CNTNAP3, IRF8, RNF41, MAPKBP1, PXYLP1, LOC338667, TMEM161A, ADAMTSL5, CHST15, DTD1, TPPP,
PRRT2, C1QL3, DLGAP4, MYH15, POU6F2, RASGEF1C, PI4K2A, ZBED4, C16orf96, PCSK2, ZNF526, BOD1L1, FAM89B, P2RX3, DUSP9, TSLIG2, MGC34800, NORAD, CABLES2, DLC1, TBCB, MS4A6E, LOC643387, ACKR1, ZNF345,
SLC25A34, SLC16A4, PTPRN, SFTA1P, CHP1, ZNF721, TBC1D26, LGALSL, MMEL1, PPP1R10, ALKBH8, KRTAP20-3, SLC25A42, OR8D1, GNAO1, NAV2, CROCCP2, FGD3, TMEM121, LOC441268, SULF1, RBM12, KIFC3, DDX28, ZNF575,
CELF6, TCEA1, KRTAP11-1, SAP130, TIGAR, CDHR3, GLB1L2, ZNF500, LRIG2, MYO1E, OR2K2, SSMEM1, SYCP2L, WFDC3, LOC100287704, MACROD1, SERP2, C19orf44, EIF1AD, LOC645181, GLDC, MTG2, ACKR4, IL27RA, KLHL35,
DPM2, SRMS, ZFYVE26, CRISP1, ARPP21, NCOR1, TCF25, MAP3K12, C5AR1, PTPN1, DTX3, RPS29, DCAF15, SP4, RAB30, PTBP2, CD163L1, TNNT3, RAPGEFL1, DEFB104A, SLC68A1, G6PC3, MARK3, XIST, ABLIM1,
CAMK4, PAK1IP1, NBEA, P2RY10, SYNGAP1, DLEU7, TXNIP, ALKAL2, RNF123, TRAPPC10, IBA57, ZNF142, PLXNB3, ADAD1, PTGS2, CLVS2, OR52H1, SART3, FLG, MAP3K19, PRRC2B, TBC1D28, HDGFL2, ARHGAP20, MGC45800,
LNPEP, SUFU, RAB41, MACF1, OPN1SW, ASCL2, FLJ32790, RHOBTB2, GRB2, OR10A6, PRR7, LONP1, KIR2DL1, MICU1, LOC283861, UCP3, HNF4A, LRIT2, VPS39, GTF3C2, USHBP1, SEPTIN3, BMERB1, STK31, ZNF517,
PIGQ, POP1, DNAJB3P, MRI1, ERMARD, SPINK6, ZNF836, GPRIN3, LINC02914, KLHL36, A4GNT, PDXDC2P, CSK, TMEM43, MICALL2, ANKAR, A1BG, RAI2, USP51, CCDC144NL, GUCY2C, ATF7IP2, FAM135A, ARHGAP21, TXNDC16,
KRTAP10-1, ARMCX5, DCP2, ACOT2, OR4X2, SACK1B, SAT2, DCAKD, LRP2BP, ADNP, PHYHIP, CLEC4D, TEN1, RNPS1, SMIM11, PQBP1, GPR31, LIPN, LINC02873, STAG3, LRFN1, SMPD4, RORB, FTCDNL1, JMJD7-PLA2G4B,
IRX6, PPP3CA-DT, ZNF322, KRTAP2-3, FAM201B, PRPH2, LEMD3, PLPPR5, SPDYE5, TSPO, GPD2, HAND2, NHLRC1, ST8SIA2, GSPT1, ACOT4, TRIM11, TMEM254, CIC, PRF1, ARB2A, METTL2B, BBC3, HTR1A, ZSCAN25,
NSD3, GUSBP5, PRKCG, LRFN4, PCDHA1, ALDH3A2, LINC00421, ZCCHC7, MAN2A2, SLCO1B1, BACH2, F2, FAM171A2, NUTM1, PICSAR, CACNG3, CCDC149, TSKS, ANHX, KRTAP3-2, C6orf141, SLC16A2, SLIT1, ZNF827, KCNIP2,
LOC441528, PCDHA5, THBS1, TYW5, C8orf48, SZT2, PKD1, ZNF37BP, FHIP1B, WDR45B, PLA2G12B, RGPD4, PYCR3, LATS1, ZNF185, GNAZ, LOC390760, MARK2, DEAF1, MUCL1, PHF20, RNF2, IGFL2, KLHL14, OXSR1,
ZNF837, ASIC1, NMRAL1, HDGFL3, NFASC, P2RY4, HID1, DDX49, ADCK5, LOC100129361, GBP2, GAGE6, SIGLEC11, STAB1, KCNH1, TRUB2, RAPGEF2, HCN3, CACNA1G, CMBL, SAFB2, PRRG2, P4HTM, IPO8, TENM3,
CNST, AKR1C4, KRTAP10-7, USP44, PEX39, SNCA, MYCBPAP, OR2M1P, BCDIN3D, NR2F1, EIF5AL1, CYP4Z2P, ZNF341, MRPS12, CD1A, ZNF205, SPPL3, TRIM67, FCRLB, FER1L4, GNPNAT1, ZDHHC14, DCLK1, ITPKC, SPACA3,
FAM193B, OSBPL5, LRFN2, LEUTX, ZNF415, RTL6, NEO1, GRK1, GPR25, TOMM7, LOC400590, IGHG4, RRP1B, LRRC2, FOXI3, CC2D1A, ZNF607, CATSPERQ, OR8B3, RPL27, LRRIQ4, C8orf58, VPS37C, ZDHHC8BP, UBXN11,
RALGAPA1, P3H3, FRAT2, GRID2IP, MC5R, PLA2G4C, MS4A2, MBLAC1, AGRP, MUSK, ZNF775, SCO1, JPH2, TACR2, GSTA3, FURIN, NLRP6, HEXIM2, NUDCD3, ZNF862, ACOXL, EPB41L4A, DGKD, C15orf61, GRPR,
NTSR1, FOXB2, ZBTB40, KHDRBS2, GFOD2, SNAI1, NR4A2, DNAJB13, ARHGEF33, C12orf57, KCNS1, MAPK7, TCEAL8, FRMPD4, CCSER1, ADAMTS20, GAPVD1, TLX1, IRAK2, SLC5A5, ACIN1, PRSS22, EEF1B2, CXorf38, NAP1L4,
C17orf100, DAZAP2, KCNC4, OR5A1, COL6A5, VCF1, IDI2, KDM4B, RPP38, VPS36, MST1R, SLC9A5, LGALS7, C1orf87, NWD2, GAS2L2, UNC5C, ZKSCAN7, SOX30, NBPF7P, KRT5, FAM184B, NGFR, DYRK2, UPP2,
ZSWIM4, BTBD16, PLXNC1, BRD4, GTF2H4, DUSP5P1, TMEM139, DAXX, LOC728613, SLITRK1, CELF3, LOC729683, KCNH5, SMPD2, WNT1, LIMS2, FAHD1, DLGAP2, RPS19, ERI2, OR4X1, MAP10, CEBPE, ANKS1B, WBP11P1,
TRAF6, LMTK3, LINGO1, FABP1, RERGL, TPK1, ELOVL6, CCAR2, TSSC4, ADAMTS3, PLEKHG5, PLEKHM2, ACBD4, PCDHGB2, GPR19, CYP3A43, SPRY2, PCDHGA12, PCDHGB4, LCE2B, STS, FIBCD1, HOXD11, CRYBB2P1, SMIM43,
USP21, ACKR3, SLC27A4, TTC17, LOC440934, ACOT6, KIRREL3-AS3, ARL17A, ZNF329, RNASE13, MFSD2A, ANKRD30BP2, LOXHD1, NDUFB1, SIAH3, ZNF322P1, NMRK2, ZNF385B, AJM1, CES1, DPP4, KPNA4, SPATA3, IQCF6, KLF1,
ARMCX2, HOXB13, NOCT, LOC100130093, SLC17A7, SOST, SULT4A1, EFL1, ZNF10, RIPK3, USP46, RPL23AP64, CACNA1C, GCKR, PER1, C1orf210, EBAG9, NMNAT2, PTH, KLHDC10, WDR46, CABYR, MON1B, TTLL7, KAT6B,
TP53TG3, PIGW, VXN, SNHG11, RUSC2, RLF, LOC100288908, SPMIP10, TBC1D23, SMG1P7, FGD6, HTR3B, TFAP2D, NRAP, PPP3R1, OR2H2, CYP17A1, KLC2, FARSA, NANP, HJV, DRICH1, ZNF668, PLPPR2, WDR24,
RPL35, EBP, PRDM9, ATP2B1, OCM2, KLHL4, SETD4, TYW1B, UBAP2, LOC100289350, NT5DC3, TINAG, ZNF343, IQSEC2, SULF2, PCDHGA9, TMEM25, LMO3, RLN3, SPATA46, BDKRB1, ADGRG5, ELK1, SSX5, RNF168,
SPATA33, FUT8-AS1, ZNF776, CTXN1, R3HDML, MUC12, LOXL3, OR8U9, WDR59, KRTAP6-2, LINC01233, BTBD9, HIPK2, UBE2E3, PLIN4, SACK1E, PRR23B, ZBTB6, SMPD1, TAF4, DCST1, FGF12, OR7D4, GAGE12J, ZFP37,
NDUFAF7, ATP5MC1, KIF16B, OSBPL8, SPAG4, DNAJB8, FMR1NB, OR6C75, SPACA9, TNKS2, OR10AD1, SERPINI2, CRY2, C11orf68, SUPV3L1, ARMCX1, KRTAP9-3, FBXO11, IZUMO1, CCDC166, REPS2, SDHAF1, ZGPAT, LRRC31, LSMEM1,
SEC14L1, SYT13, ZSCAN18, UBASH3B, MAN1A2, DSG1, FCAMR, FLVCR1, SULT1A3, CD274, INPP4A, CTF1, ACTL8, FKBP6, LYSMD1, HCRT, NRSN2, KCTD5, MTCL3, SYNPR, ZWILCH, EXOSC4, CCDC107, BRI3BP, MYCBP2,
SLC12A5, RPL9, FAM228B, LOC400099, TNFRSF13C, LEO1, GBP5, TTL, RIN1, AMZ2P1, ETV7, ANK3, SCFD2, SV2B, PHF3, PKDCC, GP6, PCDH19, INKA1, ZNF875, SRRM4, NUDT19, USP11, USP15, TRPV4,
PAGE2, GZMB, TAS2R60, TTC9B, XYLT1, TEX264, PDP1, FREM1, PSG11, GSPT2, MMP16, FBXO31, CTNND2, TGFB2, SPMIP8, EIF2AK4, FFAR2, CLCN1, NPRL2, SPATS1, HOXD8, FBXL17, GRK3, PTRH2, NOM1,
OR56B1, FKBP5, CD19, MYO1H, DDX19B, MRGPRX4, PTPRT, OXSM, LOC393078, TAS2R7, NKAIN2, MYBPHL, CCDC85B, GDF2, SRD5A2, LILRA6, RNF216, AP4E1, NLRP8, PDCD7, ZKSCAN1, TRPV6, SEC14L4, OR5B21, LOC780529,
SLC16A7, FSCN2, RNF113A, PRRT1, RNF215, F12, OR7G2, CBLN4, ADCY3, CLEC1A, ELOVL3, OR51M1, PPFIA2, GRIN2A, SSX9P, MOSMO, APOC3, PMS2P10, CORO7, PPP2R5A, ATP4A, GNAT2, HMGXB3, NFIL3, CORT,
SH3BGRL, MAP2, PTER, SLC28A1, DAPK3, CRELD1, CERS4, PORCN, DOC2GP, TSPAN14, GARIN1A, DHX36, DUOX2, TTTY13, PER2, AP2A1, ADA2, LGALS2, MAP1LC3C, LOC100288893, DSCAML1, CCDC57, DPF1, ZNF75D, RAB5C,
LOC100130171, B3GAT3, CNNM2, ZBTB12, KLK11, TSPAN5, CYTIP, WNT7A, APP, RAB24, MUC6, PABPC5, CYP1B1-AS1, BBS12, SLC45A1, LGALS7B, OR13C8, NGEF, KCNAB1, FAM219B, KIAA0513, PANK4, DLGAP1, PCF11, SRD5A3,
KRTAP4-3, DACH2, MESP1, ZFP41, DYM, OR5M3, DNAJC8, FARP1, TLL1, ZNF8, ADCK2, LY6G6F, FAM217B, ADGRG3, KCNA2, IL24, ITGAM, SLC10A1, EPHA7, ADORA1, LYZL1, FARSB, CRLF1, SOX5, CX3CL1,
PDE7B, BMS1P20, PTPRR, HEXD, RTP2, RXFP4, DUSP7, KLHL10, AFG2B, ERICH6, MARK1, DPP6, HBG2, PRRG3, PPP1R27, OPRK1, ZBTB35, RAB33A, BPNT1, NXPH3, CYP7A1, NPB, EPB41, CAMK2D, NEBL,
NLGN2, TNS2, RPS16, MISP, LOC401805, FRA10AC1, HOXA11, NOXO1, PPP2R2C, LIN28A, ADCYAP1, GPR50, BOK, LCK, RPL15, TTC24, CSAG3, TAB1, HSDL2-AS1, GTPBP1, ABCB9, PBX4, ETV1, RSPH9, FBXW7,
CCDC125, EFCAB3, OR2A4, SPMAP1, AHRR, RNASE2CP, PCDH11Y, IGF2BP2, ZC2HC1A, ZZEF1, PYGM, GABBR2, BCL2L2, ASB14, ZNF707, ADISSP, NPFFR1, C1orf116, RND1, LRRTM1, CYP4F8, C2orf69

Low expression (269):
CEP55, DSN1, DHFR, DHFR2, HSD17B8, OGFRL1, DNAI7, CASP7, OXNAD1, APOE, ARSD, C16orf86, NUDT15, CRISPLD1, DRAM1, COL4A5, SMO, TIMP3, RRM2, SERTAD3, PGAP6, CCDC80, SCPEP1, CKAP2, ADA,
NRARP, BHLHE41, IGFLR1, MAT2B, PLCD1, TSN, LATS2, CEP112, NAA50, CCDC15, KRT17P5, MRPS9, AAMDC, TOP2A, FYCO1, SERTAD4, EPHX2, RARRES2, OCLN, CTNS, CALCOCO2, SERPINB10, STK26, MXRA7, IKZF5,
BBX, TFDP1, ADCY7, RAB37, PRKCQ-AS1, HS2ST1, GABPA, HAT1, LINC00632, SPCS3, RLN1, ZC3HAV1, FIBIN, NIPSNAP2, EFHD2, RAD54L, MYBL1, HMMR, DUSP16, FANCD2, ACAA2, GJA1, EIF2D, CHST14, RAB32,
OR7E36P, TBC1D1, CLYBL, TSPAN6, IPO11, ELOVL1, POLR2M, ZW10, BMP7, PHF11, RLN2, CENPE, ESCO2, DNAJC13, HAUS8, ZNF767P, SOX7, LRR1, EFEMP2, PLSCR4, NR1H2, METTL15, PBK, CDC6, THOC1,
CASP9, OR7E156P, CDK2AP1, RNF135, ATAD5, CASP6, CMTM6, NT5C, IFT25, SLC4A8, ATL3, UBE2J1, CENPU, PARP4, ZIC2, NSUN7, OIP5, HTRA3, HMG20B, CA14, MID1IP1, CNEP1R1, RFESD, FAM114A1, SPRED1,
RIPK1, PTCH1, CKAP2L, ASPM, TRDMT1, NEK2, GPX8, PIGB, E2F7, GADD45A, MEIS3P1, FBXO5, ZIC4, MGARP, PARP12, ANKRD35, CCR1, KNL1, CBR4, ZMYM1, FOXM1, NAPEPLD, SP110, ARHGAP19, TRAF3IP2,
SLC26A2, CXXC5, NUP62CL, HTATSF1, UBE4B, MTA3, MXD3, LITAF, OR7G1, SACK1D, MIA2, NLK, ARSH, COL3A1, TRMT2B, CCNE2, HMGN3, SS18, DHRS4, DSCR10, GYG2, S100A16, SLC50A1, HERC6, POMGNT1,
RIBC1, PTGFRN, SIDT2, GPBP1L1, KNTC1, NKAIN4, ATG10, ARHGAP45, GFM1, GAB1, DYNLRB2, PCTP, MORC4, NUDT8, MAD2L1, CYREN, PAX6, LDLRAD3, TJP2, VCPIP1, ENOSF1, ESPL1, ZIC1, BCKDHB, EFNA4,
PRC1, PATZ1, ZNF773, RAD51, GPCPD1, CLPSL2, FMO1, CA8, ABCD3, STEAP1B, TMEM167A, TSC22D2, SGCD, PHTF1, PRKD2, WWTR1, PARP9, B3GALNT2, SMARCA5, SEC16B, KIF4A, DARS1, RFX5, ITGB5, OR5B17,
CCDC88B, GSTO1, HLCS, NMI, OR7E24, CFAP69, UBAP1L, USP46-DT, SERTAD1, SULT1E1, CNKSR3, BDH2, RNF180, AIF1L, BAG3, TRIOBP, SLC12A4, FERMT1, TP53I3, PPP2R1B, ARHGEF15, FGGY, HCLS1, PYGL, MELK,
SLC43A3, NUP43, IMPACT, PRP4K, ATP7B, MRC1, KIF20A, BLM, AKAP12, PARD3, HTRA1, MNS1, TBX2, SLC1A3, DIAPH3, KIF2C, FGD5, CCDC134, RNF170

Gene list: inner CP in caudal perirhinal cortex
